# tRNA dihydrouridine synthesis

Organism: Mus musculus
Source: Gene Ontology annotations
Aspect: biological process
Evidence codes: IBA biological aspect of ancestor; IEA electronic annotation; ISO sequence orthology; ISS sequence or structural similarity

The process whereby a uridine in a transfer RNA is converted to dihydrouridine.

Genes annotated directly (4):
- Dus1l (dihydrouridine synthase 1 like): involved in, ISS; IEA; ISO
- Dus2 (dihydrouridine synthase 2): involved in, ISS; IBA; IEA; ISO
- Dus3l (dihydrouridine synthase 3 like): involved in, ISS; ISO
- Dus4l (dihydrouridine synthase 4 like): involved in, ISS; IEA; ISO

Identifier: GO:0002943
Parent terms: is a tRNA modification
